# increased macrophage apoptosis

Organism: Mus musculus
Source: Mouse Genome Informatics, Mammalian Phenotype annotations of single-gene genotypes

greater incidence of cell death in macrophages

Genes whose perturbation gives this phenotype (11):
- Fos (Fos proto-oncogene, AP-1 transcription factor subunit): Fos<tm1Wag>/Fos<tm1Wag> PMID:17178788
- Il36g (interleukin 36G): Il36g<tm1Lex>/Il36g<tm1Lex> PMID:29848754
- Lgals3 (lectin, galactose binding, soluble 3): Lgals3<tm1Ftl>/Lgals3<tm1Ftl> PMID:10702423
- Mmd (monocyte to macrophage differentiation-associated): Mmd<tm1Beij>/Mmd<tm1Beij> PMID:33421113
- Muc5b (mucin 5, subtype B, tracheobronchial): Muc5b<tm1.2Evns>/Muc5b<tm1.2Evns> PMID:24317696
- Nlrp1a (NLR family, pyrin domain containing 1A): Nlrp1a<m1Btlr>/Nlrp1a<m1Btlr>; Nlrp1a<m2Btlr>/Nlrp1a<m2Btlr>
- Pctp (phosphatidylcholine transfer protein): Pctp<tm1Bor>/Pctp<tm1Bor> PMID:15628972
- Peli2 (pellino 2): Peli2<tm1.1Arte>/Peli2<tm1.1Arte> PMID:29674674
- Plekho2 (pleckstrin homology domain containing O2): Plekho2<em1Lzhn>/Plekho2<em1Lzhn> PMID:28627369
- Slc29a3 (solute carrier family 29 (nucleoside transporters), member 3): Slc29a3<tm1Lex>/Slc29a3<tm1Lex> PMID:22174130
- Trem2 (triggering receptor expressed on myeloid cells 2): Trem2<em2Bwef>/Trem2<em2Bwef> PMID:28559417

Identifier: MP:0011080
Parent terms: is a increased apoptosis; is a abnormal macrophage apoptosis
